Organism: Homo sapiens
Source: ChEA3 tissue library, liver
Content: genes co-expressed with the factor in samples of this tissue

Co-expressed genes (300):
ITPRIP, HBEGF, IL11, NR4A1, SNAI1, ZSWIM6, EGR3, HIC1, SFRP1, HIVEP2, PDE4B, KDM6B, GEM, DLC1, STC1, FOSB, CTB-14A14.2, NR4A2, MCL1, HMGN2P3, MEF2D, MMP19, EMP1, FOXC2, CCL2,
KLF10, CSRNP1, FOXF1, RP11-404P21.8, BHLHE40, C10orf55, DACT1, ATF3, RASD2, PLK3, UQCRFS1P2, LCE2A, NFATC1, LRRC8C, HMGN2P31, RNF122, PLAUR, HMGN2P6, ADAMTS4, SELE, PRDM8, BTBD19, SMAD7, NFIL3, RP11-82H13.2,
TGIF1, TSC22D2, SH2B3, ETV3, TIPARP, EGR2, RPL41P2, SKIL, TRIB1, MAFF, ZBTB2, HMGA1P1, TAMALIN, CD44, NGF, MYLKP1, IFFO2, TCF4, NFKB1, CBARP, MYADM, GS1-184P14.2, INHBA, ICAM1, RND3,
HAS1, ZNF697, PHLDA1, ZC3H12A, TNFAIP6, ZBTB21, JMJD1C, CDK17, CD83, TWIST2, USP36, DENND3, SPRY4, AP000936.1, NFKBID, IL6, WEE1, NTF6A, PFKFB3, METRNL, NIPAL4, RYBP, ELL, TSHZ3, FOSL2,
PDLIM3, NOCT, PTPN1, PTPRE, MICOS10P3, ADAMTS1, GPR183, SKI, RCAN1, ARIH1, NAB2, ACTR3P2, IER3, USP12PX, TNFAIP3, GADD45B, ASTL, DENND5A, CXCL8, DLX2, LGALS1, LIF, ZNF331, AC007919.18, CAMK1G,
AK5, CYLD, SOCS3, NFATC2, SFPQ, C9orf72, CREM, REL, FGF2, SOCS6, ITPKB, HAS2, RAB21, STAB1, MIDEAS, EEIG2, PTH2, RPL24P7, ETS2, APOLD1, CHD1, ANGPTL2, ZEB2, RAPGEF5, VIM,
LRCH1, EBF1, LATS2, SLC38A2, FOSL1, ZEB1, IGLJ4, PLEKHG1, HIVEP1, AC079776.4, PPP1R15B, RELT, SEMA4A, FCHSD2, SDC4, NFKB2, ITGB1, EGR1, HECA, CHMP1B, HSPH1, KLF6, RASSF2, NAF1, RFX2,
STING1, SNIP1, UGCG, FEM1C, KCNK2, TMEM244, GOT2P1, RIPK2, VPS37B, CSGALNACT2, TBX2, NPAP1P6, NPPC, SPRY2, ANK2, STAB2, DNAJA4, CHORDC1, KLF4, DCLK2, FJX1, ADAMTSL1, BMPR2, SUSD6, RFLNB,
FBXO11, DNAJB5, NR3C1, RLF, RNF19B, SEMA7A, RUNX1, APCDD1L, FOXL1, DNAJB6, SSH1, E2F6P3, CYB5D1, ELL2, PPP1R18, JUNB, CAVIN4, NKX3-1, CLK1, IGFBP6, PLEKHG2, KLHL26, FOXD1, KLHL40, TBX5,
FGF7, MARK2P6, VEGFC, MAP3K8, TPM2, BDKRB1, RP11-110J1.2, KLHL15, PLPPR4, SLC19A2, RRAD, PELI1, OTUD4, RP11-107F6.4, CSF3, VMP1, FLT1, PCOTH, CHCHD3P2, DDX3X, NRIP3, KLF7, NPM1P24, XYLT1, GFPT2,
LPAR1, GNA13, JMY, CAMKK1, BLOC1S6, GPCPD1, CLEC11A, EPHA3, LIMS4, CHD2, PER2, MEDAG, UPP1, RPL3P6, REV3L, HGF, INA, TSHB, IL7R, SMG1P1, FGL2, MAP3K2, LHFPL6, DENND4A, CHN1,
RHOB, HNRNPH1, SMG1, CLIP3, ZBTB43, CORO2B, CNKSR3, CREB5, RP11-631M6.3, HECW2, TMEM217, GREM1, RP4-633H17.2, NFKBIZ, PGM5P4, PTGS2, OGN, AP000769.1, PEAK1, NLRP1, AOX2P, ARHGEF7, TAGLN3, ITGA9, CEND1

Transcription factor: NR4A3 (nuclear receptor subfamily 4 group A member 3)
